Organism: Homo sapiens
Source: Enrichr library ARCHS4 Kinases Coexp
Set type: genes whose expression correlates most with the named gene across public RNA-seq samples
Resource: http://amp.pharm.mssm.edu/archs4

Genes (299):
AASDHPPT, ABC14-864958H18.2, ADD2, ADNP, AEBP2, AGO1, AMN1, ANKRD46, ANP32E, AP000721.4, ARB2A, ARHGEF10, ARK2C, ASB15, ATAD5, ATAT1, ATRX, AVL9, BAG4, BAP1, BAZ2B, BMPR1B, BPNT1, BRD3, BRWD1,
BTF3L4, C18orf32, C2orf80, C6orf141, C6orf62, C9orf72, CACUL1, CADM1, CALM2, CBX5, CCDC90B, CD200, CDH7, CDK10, CEP170, CEP41, CEP57, CHD7, CIDECP1, CNOT7, COA8, COMMD4, CRB1, CRMP1, CSNK1A1,
CTD-2301A4.3, CXADR, DAAM1, DCLRE1C, DCUN1D1, DDIAS, DNA2, DNASE1, DOK5, DPYSL2, DRD1, DYNAP, DYNC1I2, EFR3B, EIF1B, EIF4E, ELAVL2, ELAVL4, ENAH, EPHA5, ESPNP, ETF1P2, ETNK1, FADS3, FAM110B,
FAM117B, FAM13C, FAM171B, FBXL17, FER, FNBP1L, FOXG1, FOXP1, FOXP2, FSTL4, FZD3, GDAP1, GET1, GOLM2, GPR137C, GPR22, GRIA1, GSTA4, HDAC2, HLA-L, HNRNPDL, HNRNPH1, HS3ST1, HS3ST5, IFT81,
IGDCC4, ITPRIPL1, JAKMIP2, KAT6B, KHDRBS2, KIF21A, KIFAP3, KLHL1, KLHL7, KRIT1, KRT18P21, KRT18P48, LAMTOR3, LIN52, LMOD3, LRP12, LRRTM4, MAGI1, MAMLD1, MAP1B, MAP2, MAPK1IP1L, MARCHF6, MARCKS, ME2,
METTL6, MIR1915HG, MLLT11, MMAB, MMS22L, MOGAT3, MORF4L1, MPPED2, MRPL42, MRPS31P2, MTPAP, MYEF2, NEGR1, NFIA, NFIB, NHSL1, NOL4L, NOVA1, NREP, NUDT3, NYAP2, PAFAH1B2, PAK3, PAK5, PBX3,
PCDHB1, PDZD7, PFN2, PGAP1, PLA2G10, PLD5, PMPCAP1, POM121B, PPP1CB, PPP1R9A, PPP2R3C, PTBP2, PTEN, RAB6C-AS1, RAD52, RANBP17, RARS2, RASGEF1B, RBBP4, RBM22P2, RDH11, REEP1, RIMKLB, RNF168, RNF2,
RNF24, RO60, RP11-113D6.10, RP11-346I3.2, RP11-358L22.2, RP11-440E5.1, RP11-480I12.9, RP11-484L7.1, RP11-490K7.4, RP11-503N18.5, RP11-611O2.3, RP11-749H20.3, RP11-820K3.2, RPS9P1, RPSAP48, RRP15, RSKR, RSPRY1, RUFY2, RUNX1T1, SAR1A, SBNO1, SDHAP3, SETBP1, SINHCAFP3,
SKA2, SKIL, SLC16A14, SLC17A6, SLC2A4, SLC30A7, SLCO5A1, SLITRK1, SMIM22, SNCAIP, SNRPGP10, SNX27, SOX11, SOX4, SPATA17, SPATA4, SPINT2, SRGAP1, SRGAP2B, SRGAP2C, SRP9, SRSF12, SRSF3, SRSF6, SSBP2,
ST8SIA1, ST8SIA2, STMN1, STRN3, STXBP3, SUGT1, SUMO2P14, SUZ12P1, TBCK, TBL1XR1, TCF4, TIA1, TLCD3B, TOP3BP1, TP53BP1, TRIM13, TRIM36, TRIM59, TSPAN6, TTC17, TTC3, TTC9B, TUBA1A, TULP4, UBE2E3,
UBE2Q2P2, UBE2V2, UBE2W, VBP1, VEZT, VRK3, WDR48, WIPF3, WNK3, WSB1, WTAP, XPR1, ZBTB25, ZC2HC1A, ZDHHC13, ZDHHC15, ZDHHC17, ZMAT4, ZMYM5, ZNF138, ZNF14, ZNF160, ZNF195, ZNF209P, ZNF250,
ZNF253, ZNF260, ZNF280B, ZNF286A, ZNF286B, ZNF334, ZNF382, ZNF397, ZNF426, ZNF429, ZNF451, ZNF462, ZNF518B, ZNF532, ZNF713, ZNF714, ZNF716, ZNF738, ZNF766, ZNF833P, ZNF84, ZNF883, ZNF891, ZNF99

Gene list: ACVR2A human kinase ARCHS4 coexpression
